Organism: Mus musculus
Source: Rat Genome Database disease ontology annotations
Evidence codes: IAGP association of genotype and phenotype; ISO sequence orthology

Genes annotated directly (1):
- Slc19a3 (solute carrier family 19, member 3): IAGP from MouseDO; ISO from OMIM; ISO from CTD PMID:15871139; 1 more

Disease: biotin-responsive basal ganglia disease
A basal ganglia disease that is characterized by recurrent subacute encephalopathy, has symptom confusion, has symptom seizure, has symptom ataxia, has symptom dystonia, has symptom supranuclear facial palsy, has symptom external ophthalmoplegia, and has symptom dysphagia.
Identifier: DOID:0050659
Synonyms: BBGD; BBTGD; biotin ganglia disease, biotin-thiamine responsive; biotin-thiamine-responsive basal ganglia disease; BTBGD; encephalopathy, thiamine-responsive
Parent terms: is a basal ganglia disease
